# retinoid metabolic process

Organism: Mus musculus
Source: Gene Ontology annotations
Aspect: biological process
Evidence codes: IBA biological aspect of ancestor; IDA direct assay; IEA electronic annotation; IGI genetic interaction; IMP mutant phenotype; ISO sequence orthology; ISS sequence or structural similarity; TAS traceable author statement

The chemical reactions and pathways involving retinoids, any member of a class of isoprenoids that contain or are derived from four prenyl groups linked head-to-tail. Retinoids include retinol and retinal and structurally similar natural derivatives or synthetic compounds, but need not have vitamin A activity.

Genes annotated directly (32):
- Abca4 (ATP-binding cassette, sub-family A member 4): involved in, ISS
- Adh1 (alcohol dehydrogenase 1 (class I)): acts upstream of or within, IMP PMID:12027900
- Adh4 (alcohol dehydrogenase 4 (class II), pi polypeptide): involved in, IEA; ISO
- Adh5 (alcohol dehydrogenase 5 (class III), chi polypeptide): acts upstream of or within, IMP PMID:12027900
- Adh7 (alcohol dehydrogenase 7 (class IV), mu or sigma polypeptide): involved in, ISS; ISO
- Akr1b1 (aldo-keto reductase family 1 member B): involved in, ISS; IEA; ISO
- Aldh1a1 (aldehyde dehydrogenase family 1, subfamily A1): involved in, ISO
- Aldh1a2 (aldehyde dehydrogenase family 1, subfamily A2): involved in, TAS PMID:20299672
- Bco1 (beta-carotene oxygenase 1): involved in, IDA PMID:11092891; IDA PMID:11418584; ISO; IEA
- Ces1e (carboxylesterase 1E): acts upstream of or within, IDA PMID:19723663
- Clps (colipase, pancreatic): involved in, IMP PMID:11751900
- Dgat1 (diacylglycerol O-acyltransferase 1): involved in, IMP PMID:18348983
- Dhrs3 (dehydrogenase/reductase 3): acts upstream of or within, IMP PMID:24005908 | involved in, IBA
- Gusb (glucuronidase, beta): acts upstream of or within, IDA PMID:19723663
- Ldlr (low density lipoprotein receptor): involved in, IMP PMID:8798405
- Lipa (lipase A, lysosomal acid type): acts upstream of or within, IMP PMID:27354281
- Lpl (lipoprotein lipase): involved in, IGI with UniProtKB:P06858 PMID:25589507
- Lrat (lecithin-retinol acyltransferase (phosphatidylcholine-retinol-O-acyltransferase)): involved in, IMP PMID:10487743; IMP PMID:16115871
- Pnlip (pancreatic lipase): involved in, IMP PMID:10769148
- Pnpla2 (patatin-like phospholipase domain containing 2): involved in, IMP PMID:25732851
- Rarres2 (retinoic acid receptor responder (tazarotene induced) 2): involved in, IEA; ISO
- Rbp1 (retinol binding protein 1, cellular): involved in, IMP PMID:10487743
- Rbp2 (retinol binding protein 2, cellular): acts upstream of or within, TAS PMID:11022035 | involved in, IMP PMID:12138113; IMP PMID:35552670; ISO PMID:3417642
- Rbp4 (retinol binding protein 4, plasma): involved in, IMP PMID:25732851
- Rdh1 (retinol dehydrogenase 1 (all trans)): acts upstream of or within, IDA PMID:11562362
- Rdh11 (retinol dehydrogenase 11): involved in, IEA; ISO
- Rdh16 (retinol dehydrogenase 16): involved in, IDA PMID:9407098
- Rdh5 (retinol dehydrogenase 5): involved in, IDA PMID:10588954; IBA; IEA; ISO
- Retsat (retinol saturase (all trans retinol 13,14 reductase)): involved in, IDA PMID:15358783
- Rgr (retinal G protein coupled receptor): involved in, IMP PMID:11431696; IMP PMID:12716426; IMP PMID:15961402; IMP PMID:18474598; 2 more
- Rpe65 (retinal pigment epithelium 65): involved in, ISS; IEA; ISO
- Ttr (transthyretin): involved in, IMP PMID:11036082

Further genes annotated to more specific terms (67):
Adh6a, Adh6b, Akr1b10, Akr1b7, Akr1b8, Aldh1a3, Aldh1a7, Aldh8a1, Aox1, Awat2, Bco2, Cel, Ces1a, Ces1b, Ces1c, Ces1d, Ces1f, Ces1g, Ces1h, Ces2a, Ces2c, Ces2e, Ces2g, Ces2h, Crabp2,
Cyp1a1, Cyp1a2, Cyp1b1, Cyp26a1, Cyp26b1, Cyp26c1, Cyp2c40, Cyp2c54, Cyp2c55, Cyp2c65, Cyp2c66, Cyp2c67, Cyp2c68, Cyp2c69, Cyp2s1, Cyp2w1, Cyp3a11, Cyp3a16, Cyp3a41a, Cyp3a44, Dgat2, Dhrs2, Dhrs4, Dhrs7, Dhrs7l,
Dhrs9, Fabp1, Hsd17b6, Lcn5, Lipe, Plb1, Rdh10, Rdh12, Rdh13, Rdh14, Rdh16f2, Rdh19, Rdh7, Rdh8, Rdh9, Sdr16c5, Sdr9c7

Identifier: GO:0001523
Synonyms: retinoid metabolism
Parent terms: is a diterpenoid metabolic process
Child terms with annotated genes: vitamin A metabolic process (4); retinol metabolic process (64); retinoic acid metabolic process (40); retinal metabolic process (16)
